Organism: Homo sapiens
Source: miEAA, miRTarBase mature

microRNAs (2):
hsa-miR-320a-3p, hsa-miR-15b-5p

microRNA set: CYBA
